# PCDH19 clustering epilepsy

Organism: Homo sapiens
Source: Orphanet rare diseases and associated genes

Associated genes (1):
- PCDH19 (protocadherin 19): disease-causing germline mutation(s), PMID:39187419 PMID:35503712

Identifier: ORPHA:714652
Parent terms: is a Neonatal/infantile-onset epilepsy syndrome
